Organism: Xenopus tropicalis
Source: Gene Ontology annotations
Aspect: biological process
Evidence codes: IEA electronic annotation

Genes annotated directly (1):
- fbxo5 (F-box protein 5): acts upstream of or within, IEA

Further genes annotated to more specific terms (85):
abraxas1, atm, atr, atrip, aurkb, aven, babam1, babam2, brca1, brcc3, bub1, bub1b, bub3, ccnf, cdc6, cdc7, cdk1, cdk2ap2, cdk5rap2, cdkn2d, cdt1, chek1, chek2, chfr, clspn,
donson, dot1l, dtl, eif2ak4, eme1, eme2, fancd2, fbxo31, fbxo43, gpr132, haspin, hormad1, hus1, kank2, klhl22, kntc1, mad1l1, mad2l1, mdc1, miip, mre11, mus81, myo16, nabp2, nbn,
nme6, orc1, pkmyt1, plk1, plk3, rad1, rad17, rad9a, rad9b, rb1, rbl1, rbl2, rhno1, rpa2, saxo6, spdl1, stk35l, tex14, ticrr, timeless, tipin, topbp1, tp53bp1, trip13, ttk,
uimc1, usp28, wac, wee1, zfp36l2, zfyve19, znf207, znf830, zw10, zwilch

GO term: negative regulation of cell cycle process
Any process that decreases the rate, frequency or extent of a cellular process that is involved in the progression of biochemical and morphological phases and events that occur in a cell during successive cell replication or nuclear replication events.
Identifier: GO:0010948
Parent terms: is a regulation of cell cycle process; is a negative regulation of cell cycle
Regulates: negatively regulates cell cycle process
Child terms with annotated genes: negative regulation of cytokinesis (1); negative regulation of meiotic nuclear division (4); negative regulation of mitotic nuclear division (15); negative regulation of centrosome cycle (3); negative regulation of chromosome segregation (14); negative regulation of cell cycle phase transition (81)
